mating
Drosophila melanogaster, Gene Ontology annotations

The pairwise union of individuals for the purpose of sexual reproduction, ultimately resulting in the formation of zygotes.

Identifier: GO:0007618
Parent terms: is a multi-organism reproductive process; part of sexual reproduction
Aspect: biological process
Evidence codes: HEP high-throughput expression pattern; IEA electronic annotation; IEP expression pattern; IMP mutant phenotype; NAS non-traceable author statement; TAS traceable author statement

Genes annotated directly (93):
- Est-6 (Esterase 6): involved in, TAS PMID:11869341
- Sry-delta (Serendipity delta): involved in, IEP PMID:11404480
- Spn28F (Serpin 28F): involved in, IEP PMID:11404480; HEP PMID:15944345
- Acp54A1 (Accessory gland protein 54A1): involved in, NAS PMID:15987879
- CG32201 (uncharacterized protein): involved in, IEP PMID:21672851
- Spn28Da (Serpin 28Da): involved in, IEP PMID:21940639
- Spn38F (Serpin 38F): involved in, HEP PMID:15944345
- Qsox3 (Quiescin sulfhydryl oxidase 3): involved in, IEP PMID:11404480
- Spn47C (Serpin 47C): involved in, IEP PMID:20833280
- CG2975 (uncharacterized protein): involved in, IEP PMID:21672851
- CG11598 (uncharacterized protein): involved in, HEP PMID:15944345
- Acp63F (Accessory gland protein 63F): involved in, HEP PMID:15944345
- CG10433 (uncharacterized protein): involved in, HEP PMID:15944345
- BG642163 (BG642163): involved in, HEP PMID:15944345
- intr (intrepid): involved in, IEP PMID:21672851
- Acp98AB (Accessory gland protein 98AB): involved in, HEP PMID:15944345
- Qsox2 (Quiescin sulfhydryl oxidase 2): involved in, HEP PMID:15944345
- CG42564 (uncharacterized protein): involved in, HEP PMID:15944345
- RNaseX25 (Ribonuclease X25): involved in, HEP PMID:15944345
- Acp76A (Accessory gland protein 76A): involved in, HEP PMID:15944345
- CG18749 (uncharacterized protein): involved in, IEP PMID:21672851
- Qsox4 (Quiescin sulfhydryl oxidase 4): involved in, IEP PMID:22189604
- Acp95EF (Accessory gland protein 95EF): involved in, HEP PMID:15944345
- Mst57Dc (Male-specific transcript 57Dc): involved in, HEP PMID:15944345
- BG642167 (BG642167): involved in, HEP PMID:15944345
- Acp53Ea (Accessory gland protein 53Ea): involved in, HEP PMID:15944345
- Prosbeta4 (Proteasome beta4 subunit): involved in, IEP PMID:11404480
- CG42823 (uncharacterized protein): involved in, IEP PMID:21672851
- Alp4 (Alkaline phosphatase 4): involved in, IEP PMID:11404480; HEP PMID:15944345
- sphinx2 (sphinx2): involved in, IEP PMID:21672851
- Mst57Da (Male-specific RNA 57Da): involved in, IEP PMID:11404480; HEP PMID:15944345
- CG3349 (uncharacterized protein): involved in, IEP PMID:21672851
- CG8093 (uncharacterized protein): involved in, HEP PMID:15944345
- Acp62F (Accessory gland protein 62F): involved in, HEP PMID:15944345
- CG31016 (uncharacterized protein): involved in, IEP PMID:21672851
- Tep4 (Thioester-containing protein 4): involved in, HEP PMID:15944345
- eEF5 (eukaryotic translation elongation factor 5): involved in, IEP PMID:11404480
- Spn28Db (Serpin 28Db): involved in, IEP PMID:21940639
- CG1951 (uncharacterized protein): involved in, IEP PMID:11404480
- Spn43Ab (Serpin 43Ab): involved in, IEP PMID:20833280
- CG9471 (uncharacterized protein): involved in, IEP PMID:11404480
- Ance (Angiotensin converting enzyme): involved in, IEP PMID:17921161
- CG17575 (uncharacterized protein): involved in, HEP PMID:15944345
- lectin-21Ca (lectin-21Ca): involved in, IEP PMID:21672851
- Spn75F (Serpin 75F): involved in, HEP PMID:15944345
- CG34002 (uncharacterized protein): involved in, IEP PMID:22189604
- lectin-46Ca (lectin-46Ca): involved in, HEP PMID:15944345
- Acp29AB (Accessory gland protein 29AB): involved in, HEP PMID:15944345
- CG13309 (uncharacterized protein): involved in, HEP PMID:15944345
- CG3640 (uncharacterized protein): involved in, IEP PMID:21672851
- CG18233 (uncharacterized protein): involved in, IEP PMID:21672851
- CG9525 (uncharacterized protein): involved in, IEP PMID:21672851
- CG17271 (uncharacterized protein): involved in, IEP PMID:21672851
- Cyp4d21 (Cytochrome P450 4d21): involved in, IMP PMID:18716335
- CG11828 (uncharacterized protein): involved in, IEP PMID:22189604
- CG18284 (uncharacterized protein): involved in, HEP PMID:15944345
- lectin-46Cb (lectin-46Cb): involved in, HEP PMID:15944345
- CG6168 (uncharacterized protein): involved in, HEP PMID:15944345
- CG8420 (uncharacterized protein): involved in, IEP PMID:21672851
- Spn77Bc (Serpin 77Bc): involved in, IEP PMID:11404480; HEP PMID:15944345
- Spn100A (Serpin 100A): involved in, IEP PMID:21940639
- CG9806 (uncharacterized protein): involved in, IEP PMID:21672851
- Semp1 (Seminal metalloprotease-1): involved in, HEP PMID:15944345
- PH4alphaNE2 (prolyl-4-hydroxylase-alpha NE2): involved in, IEP PMID:22189604
- CG7304 (uncharacterized protein): involved in, IEP PMID:21672851
- scyl (scylla): involved in, IEP PMID:11404480
- CG11977 (uncharacterized protein): involved in, IEP PMID:21672851
- CG17097 (uncharacterized protein): involved in, IEP PMID:11404480; HEP PMID:15944345
- CG11664 (uncharacterized protein): involved in, HEP PMID:15944345
- CG31493 (uncharacterized protein): involved in, IEP PMID:22189604
- Acp32CD (Accessory gland protein 32CD): involved in, IEP PMID:11404480; HEP PMID:15944345
- CG16995 (uncharacterized protein): involved in, IEP PMID:21672851
- Acp36DE (Accessory gland protein 36DE): involved in, IEP PMID:11404480; HEP PMID:15944345
- CG10000 (uncharacterized protein): involved in, IEP PMID:21672851
- CG32985 (uncharacterized protein): involved in, IEP PMID:22189604
- sphinx1 (sphinx1): involved in, IEP PMID:21672851
- CtsK2 (Cathepsin K2): involved in, IEP PMID:11404480; HEP PMID:15944345
- Spn53F (Serpin 53F): involved in, HEP PMID:15944345
- CG31496 (uncharacterized protein): involved in, IEP PMID:22189604
- Acp26Aa (Accessory gland protein 26Aa): involved in, IEP PMID:11404480; HEP PMID:15944345; IEA
- Acp26Ab (Accessory gland protein 26Ab): involved in, IEP PMID:11404480; HEP PMID:15944345
- CG42326 (uncharacterized protein): involved in, IEP PMID:21672851
- BG642312 (BG642312): involved in, HEP PMID:15944345
- CG14913 (uncharacterized protein): involved in, IEP PMID:21672851
- CG9997 (uncharacterized protein): involved in, HEP PMID:15944345
- CG31872 (uncharacterized protein): involved in, IEP PMID:11404480; HEP PMID:15944345
- CG33462 (uncharacterized protein): involved in, IEP PMID:21672851
- Acp33A (Accessory gland-specific peptide 33A): involved in, HEP PMID:15944345
- CG9029 (uncharacterized protein): involved in, HEP PMID:15944345
- CG11131 (uncharacterized protein): involved in, IEP PMID:21672851
- CG14034 (uncharacterized protein): involved in, IEP PMID:11404480; HEP PMID:15944345
- Mst57Db (Male-specific RNA 57Db): involved in, HEP PMID:15944345
- msopa (male-specific opa containing gene): involved in, HEP PMID:15944345
